# Capeserod

Organism: Homo sapiens
Source: Probes & Drugs

Targets (9):
- HTR1A (5-hydroxytryptamine receptor 1A): partial agonist; biochemical pActivity 6.0
- HTR1B (5-hydroxytryptamine receptor 1B): partial agonist; biochemical pActivity 5.3
- HTR1D (5-hydroxytryptamine receptor 1D): partial agonist; biochemical pActivity 5.1
- HTR2A (5-hydroxytryptamine receptor 2A): partial agonist; biochemical pActivity 5.9
- HTR2B (5-hydroxytryptamine receptor 2B): partial agonist; biochemical pActivity 5.8
- HTR2C (5-hydroxytryptamine receptor 2C): partial agonist; biochemical pActivity 5.3
- HTR4 (5-hydroxytryptamine receptor 4): agonist, partial agonist; biochemical pActivity 9.2; drug target
- HTR6 (5-hydroxytryptamine receptor 6): partial agonist; biochemical pActivity 5.6
- HTR7 (5-hydroxytryptamine receptor 7): partial agonist; biochemical pActivity 5.5
